GO term: positive regulation of axon extension involved in regeneration
Species: Drosophila melanogaster
Database: Gene Ontology annotations
Description: Any process that activates, maintains or increases the rate of axon extension involved in regeneration.
Identifier: GO:0048691
Synonyms: up regulation of axon extension involved in regeneration; up-regulation of axon extension involved in regeneration; upregulation of axon extension involved in regeneration
Parent terms: is a positive regulation of axon extension; is a positive regulation of sprouting of injured axon
Regulates: positively regulates axon extension involved in regeneration
Aspect: biological process
Evidence codes: IGI genetic interaction; IMP mutant phenotype

Genes annotated directly (4):
- spas (spastin): involved in, IGI with Eb1 PMID:27605706
- Seipin (seipin): involved in, IGI with Eb1 PMID:27605706
- spict (spichthyin): involved in, IGI with Eb1 PMID:27605706
- atl (atlastin): involved in, IMP PMID:27605706
